ZNF232 (zinc finger protein 232)
Homo sapiens, ChEA3 tissue library, upper GI

Content: genes co-expressed with the factor in samples of this tissue

Co-expressed genes (300):
RPS7P15 RPL23AP55 ST7 CTD-2533K21.1 FAM86GP LAMTOR5P1 RP11-47G4.1 RP4-728D4.3 NTN5 RP3-522D1.2 GPR143 INHCAP RADX RP3-403A15.1 SOHLH2 NOP56P2 SNRPCP13 PLA2G15 SNAPC1 ADRB3 ARGFX WDR55 CDK14 RPL21P133 RAB15
POLN RP11-29H23.5 NEU3 IMPDH1P10 ABCB7 CLMP RP11-114G11.3 TENT2 HOXB4 BCLAF3 UVSSA ZNF962P MED10 RBM28 AMER3 CH17-248H7.3 RHD COL26A1 TTC23 TARS3 KSR1 SPNS1 ADAMTS19 TEX21P KLHL27
PAX8 SOX12 FBXO3 ZNF248 FNBP1P1 TRPC3 AC138517.6 AC009237.8 VCPIP1 B3GALT1 SS18L1 ACMSD MRPL22 TOGARAM1 TMEM191C AQP11 AC000095.12 CH17-13I23.3 PARGP1 CTD-2021A8.3 NDUFA9P1 AP000350.6 SLC15A2 SOX7 FRG2C
KCNN3 SLC39A12 DGAT2 AC093642.5 CH17-164J11.1 ZNF428 TTC39A LIMS2 RPS16P8 AFAP1 USP29 RP11-21G15.1 IL21R EIF1AXP1 HECW2 RP11-1070A24.1 PREX2 XXBAC-B444P24.10 AC005752.10 LANCL2 NDE1P2 LL0XNC01-116E7.1 LRRC17 ZNF550 C6orf120
AC087163.2 RP11-1070B7.1 WDR20 NUBP2 RP11-34P1.1 RPL7P7 UBE2Q2 RP3-401D24.1 NEUROD4 C22orf39 MTCYBP28 TBC1D26 GPR37 RNMT ARHGAP42 CLCN7 RPL22P22 ZDHHC17 RP11-51C14.1 RP11-1079K10.1 FNDC9 OLIG3 SPDYE6 PTMAP5 RP11-820K3.2
RP5-1099D15.1 RPS20P35 MTRF1L DCST2 RP11-49P4.7 CACNB3 GOLGA8J MTND5P28 XYLB ANKRD16 RP11-107F6.4 ISM2 TMEM179 TBC1D19 RP11-701I24.1 KLHDC2 AC104634.3 TAS2R18P ATF7 RPL36AP51 RP11-271C24.3 NDUFB4P3 EOLA1 CASQ1 CTD-2547L16.3
MRPS31P5 CACYBPP2 NR4A3 UBE2O HES5 HRH3 KCTD16 RP11-941H19.2 OR2A42 ZC3H12D AC016582.2 THRAP3P1 DDX42 NXPH4 AC007875.2 ORAI1 SPACA7 SLC68A1 MTND4P16 RP11-44D5.1 CCBE1 POFUT2 STMN1 ZNF439 DUXAP7
TUBBP8 CHRNB3 LPAR4 FIP1L1 SNCAIP ZCCHC17 XKR7 RPL41P2 RPL7AP30 TET1 CREB1 H1-10 SPDYE12 DDX25 RP11-515E23.1 ZNF443 UBIAD1 MEIS3 ZNF408 AMPD2 RP11-727F15.14 RELL2 PLGLB1 HMGB1P39 SOX4
RAB11FIP4 GAPDHP70 MAGEH1 RPL13AP7 EEF1E1 HSPA12B NPHP3 RIN1 RASSF1 PCDHA11 NPIPP1 NUDT2 H2BC27P RP11-532L16.1 BRD9 ALDH5A1 TAOK1 AKTIP ZFYVE9P1 ECEL1P2 C5orf63 U2AF1L4 PRPF31 VCPKMT ZMYM5
CDH15 ZC3H11A LRRC10 E2F7 SNRPCP8 CTD-2503O16.1 RP11-317G22.2 STK33P1 DDAH2 GALNT11 CHMP4A DUTP8 RP11-841C19.1 ATF6 LRRC3B RP11-200A13.2 SEPTIN7P8 SPEF1 NMD3P1 FO538757.1 DHX30 RPL34P26 SERBP1P1 SNRPCP3 RBM26
GAL3ST1 RPSAP21 TMEM210 TLE1P1 DNASE1L3 APOBEC3H ARHGAP19-SLIT1 STEAP1B LRRC37A11P RPL35AP35 GPRASP3P1 RPS8P3 RPL21P119 PDZD9 ARL2BP SERPINA12 SLCO5A1 PLEKHM3 LINGO2 ZNF592 GS1-259H13.13 CD248 LZTS1 CCDC28A PSMA2P3
PDZK1 RPL7AP60 RP11-490K7.4 PHLPP2 PTPN20 HSP90AB7P TP53I13 STX17 GMEB2 TBC1D24 RP11-504P24.5 NALCN NEIL3 ADAM20 INHBE RP11-568K15.1 AC010240.2 SLC71A1 RP11-395M19.1 HCN2 MTND2P11 LLPAC-136A2.1 AP000721.4 MRPS17P1 CBR4
